ZMAT5
Homo sapiens, Enrichr library BioPlex 2017

Set type: proteins that physically interact with the named protein or belong to its complex
Resource: http://bioplex.hms.harvard.edu/

Genes (17):
- ACTA2 (actin alpha 2, smooth muscle)
- ACTBL2 (actin beta like 2)
- CTU2 (cytosolic thiouridylase subunit 2)
- DENND4B (DENN domain containing 4B)
- GSTT1 (glutathione S-transferase theta 1)
- PDCD7 (programmed cell death 7)
- PSME3 (proteasome activator subunit 3)
- PSMG3 (proteasome assembly chaperone 3)
- PSMG4 (proteasome assembly chaperone 4)
- RNPC3 (RNA binding region (RNP1, RRM) containing 3)
- SNRNP48 (small nuclear ribonucleoprotein U11/U12 subunit 48)
- SNRPE (small nuclear ribonucleoprotein polypeptide E)
- SNRPF (small nuclear ribonucleoprotein polypeptide F)
- SNRPG (small nuclear ribonucleoprotein polypeptide G)
- SNRPN (small nuclear ribonucleoprotein polypeptide N)
- ZCRB1 (zinc finger CCHC-type and RNA binding motif containing 1)
- ZRSR2 (zinc finger CCCH-type, RNA binding motif and serine/arginine rich 2)
